Hypoplasia of the lacrimal punctum
Homo sapiens, Human Phenotype Ontology gene annotations

Underdevelopment of the lacrimal puncta.

Identifier: HP:0007892
Synonyms: Hypoplasia of the lacrimal puncta; Hypoplastic lacrimal puncta
Parent terms: is a Abnormal lacrimal punctum morphology

Genes with this phenotype in their diseases (4):
- FGF10 (fibroblast growth factor 10): Lacrimoauriculodentodigital syndrome (ORPHA:2363, occasional)
- FGFR2 (fibroblast growth factor receptor 2): LADD syndrome 1 (OMIM:149730); Lacrimoauriculodentodigital syndrome (ORPHA:2363, occasional)
- FGFR3 (fibroblast growth factor receptor 3): Lacrimoauriculodentodigital syndrome (ORPHA:2363, occasional)
- PPP2R3C (protein phosphatase 2 regulatory subunit B''gamma): gonadal dysgenesis, dysmorphic facies, retinal dystrophy, and myopathy (OMIM:618419, 4/4)
